Gene list: vertical nucleus of the diagonal band
Species: Mus musculus
Database: Enrichr library Allen Brain Atlas
Set type: genes expressed above or below the brain average in a brain structure
Resource: http://www.brain-map.org/

Up-regulated or higher (301):
Aarsd1, Acadvl, Acer3, Aco1, Acoxl, Acsl5, Acsm5, Adamts12, Adgrg7, Adh7, Adora2a, Alcam, Aldh16a1, Aldh4a1, Amigo1, Angel2, Angptl7, Ankmy2, Ap2m1, Hap1, Arhgap4, Arhgef15, Ascl1, Atp11b, Aurka,
Bace2, Bcl2l10, Bet1, Birc3, Bmx, Btbd3, C12ORF60, C19ORF24, C1ORF146, C1qtnf3, C21ORF91, C3ORF18, C5ORF42, Cacna2d2, Calcr, Capza1, Cartpt, Castor1, Ccl19, Ccn4, Ccnh, Cd200r1, Cd300ld, Cd44, Cd8b1,
Cdh8, Chek1, Clcc1, Clec12a, Cln3, Cnga2, Cngb3, Cnn1, Cnn2, Cnr1, Col11a1, Coq8b, Creb1, Crip1, Crtap, Ctns, Cxcl10, Cyp24a1, Derl2, Dhrs13, Dnaaf5, Dner, Dpm3, Efhd1, Elfn1,
Elmo1, Elovl3, Elovl6, Eno4, Epm2aip1, Epx, Ermap, Erp29, Erp44, Esr1, Etfb, Etfdh, Etv4, Exoc3, Fahd1, Fam76b, Fance, Fgf2, Fgfbp1, Frmpd2, Fut7, G6pc1, Gad2, Gal, Galk1,
Galntl6, Gc, Gbx1, Gfi1b, Gnai2, Gnrh1, Golga5, Gpc3, Gpr88, Gprasp1, Grk1, Grtp1, Gsx1, Gtf3c5, Ngb, Haus4, Hesx1, Hhat, Hook2, Hpdl, Hsd17b10, Hsd17b13, Hsd3b7, Hspa13, Hspb8,
Htr1a, Icam1, Idh1, Idh2, Igsf5, Il13ra1, Il17b, Il1rl1, Il4i1, Insrr, Insyn2a, Ints8, Irf7, Isl1, Isoc1, Itgb7, Itih2, Itih3, Jmjd8, Kcne4, Kcnip1, KIAA1024L, Kiss1r, Kmt5c, Krt14,
Krt81, Krtcap2, Lancl3, Lbx1, Lhx6, LOC728392, Lpar3, Lpar5, Lrrc38, Lrrc55, Mark4, Mc4r, Mchr1, Mcm8, Mcrip2, Mdc1, Mesp1, Mest, Mogat1, Mrgpre, Mrgprg, Mthfr, Mustn1, Myd88, Mypn,
Mzf1, Mzt1, Naaladl2, Ngfr, Nos2, Nphs2, Nrp2, Ntrk1, Odf1, Oprm1, Orc5, Osbpl9, Ovgp1, P2ry10, P3h1, P3h3, Pak3, Parp8, Pcdhac1, Pdik1l, Peg10, Peli1, Pgc, Phyh, Pigv,
Pla2g10, Plac1, Plin5, Pnoc, Podxl2, Polq, Prap1, Prkcsh, Prkn, Psmd4, Ptprh, Rab3b, Rab4b, Rala, Ranbp6, Rassf8, Rbbp6, Rbm4b, Rcn1, REG1A, Rest, Rimklb, Rnase9, Rxfp3, S100pbp,
Sardh, Sass6, Scarb2, Scnn1g, Sdc4, Sema3c, SERPINA1, Serpina10, Sfrp2, Sfxn2, Sgcd, Sh3kbp1, Shh, Shroom1, Slc10a4, Slc18a3, Slc22a2, Slc25a35, Slc2a9, Slc32a1, Slc5a11, Slc5a7, Slc6a1, Snrpd2, Snx33,
Spag11b, Spcs2, Spink1, Ssbp4, Stab1, Stard3nl, Stard4, Stmn4, Sulf2, Tacr1, Tacr3, Tcl1, Polk, Terf1, Tfcp2, Tial1, Tiam2, Tipin, Tm4sf20, Tmc7, Tmem106c, Tmem176a, Tmem176b, Tmem183a, Tmem65,
Tmlhe, Traf5, Trappc5, Trat1, Trp53bp1, Trpc5, Tspan10, Txnip, Tyms, Ube4a, Uckl1, Ufsp1, Upb1, Uqcrc1, Usp11, Usp37, Vat1, Vav1, Wdr46, Wsb1, Zcrb1, Zfp346, Zfp804a, ZNF658, Zscan20,
Zswim2

Down-regulated or lower (300):
Rrm2b Rwdd4a Abra Kcnq2 Rpa3 Skic3 Crisp1 Fam89a Dusp28 Ptpdc1 Ubap1 Rrp1b Zfp407 Uba3 Etv1 Ythdf1 Dpy19l1 Cd164l2 Pla2g5 Iqub C16ORF74 Trim38 Zfp704 Mtus1 Tnfrsf14
Zcchc2 Tmprss12 Psmb3 Cdh1 Sertad3 Pabpc5 C1qtnf12 Scel Nudt12 Ube2b Fermt3 Tas1r2 Pusl1 Rap1gap2 Npm2 Mad2l2 Sec16b Scgn Notch1 Insr Ythdc2 Ush2a Tab3 Ammecr1l Nox3
Dsp Tbx19 Tnnt2 C1ORF192 Ddx20 Gtf2a1l Zfp526 C9ORF156 Foxi2 Tfap2c Tbx22 Gatad2a Steap4 Mak16 Acap1 Cdr2 Ddx51 Zkscan6 Pibf1 Kremen2 Jund Ptpru C19ORF40 Sarm1 Sack1e
Tgif2 P2rx4 C3ORF62 Adipor1 Stoml2 Limk1 Nol9 Cdnf Mrgprf Coq3 Clasp1 Clip1 Mbd1 Tiprl Srl Tmem43 Rabgap1l Itih4 Tuft1 Foxn2 Rad1 Tufm Gigyf2 Etv2 Npnt
Tmem177 Rbp7 Zfp322a Psd4 Rxrb Telo2 Kcnj1 Med18 CXORF21 C5ORF15 Igfbp2 Inhbb C9ORF114 Ift20 Rbfa Greb1 Tyk2 Airim Insm2 Gnb5 Dsn1 Rhoj Adamts17 Fpr2 Il6ra
Nup155 Parg Fam107b Pla2g2e Lcorl C1ORF131 Taok3 Shd Kcnd1 Unc119b Stat5a Mrpl52 Skic2 Uba1 Cd70 Veph1 Dpp7 Htr2b Hoxd1 Ssna1 Scin Kif5b Fnip2 Lsg1 Adora1
Capn3 Agmat Fmr1 Pdcd2 Bpgm Rhou Nxt2 Wdr89 Cpap Kif20a Ddx49 Tmem208 Nif3l1 Odf4 Dcp2 Nr2f1 Rbm41 Cldn18 C5ORF22 C15ORF61 Rnf217 Txnl4a Wars2 Rbm28 Taf3
Zfp36 Mgst3 Ucp3 Lhpp Ankrd9 Mfap4 Borcs8 Nmnat1 Tubb1 Sack1g Ttll11 C2cd3 Ripk1 Ube2d2a Nsrp1 Gcdh LOC100132146 Zfp592 Ttll7 Cys1 Zbtb4 Nsd2 Diras2 Cdk5rap2 Mrpl55
TPD52L3 Amtn Ifi35 Slc16a1 Klb KIAA0226 Ipmk Tssk2 Otud7b Tbp ZNF184 Treh Ccdc134 Mon1a Ccdc43 Thnsl1 Rarres1 P2rx5 Klhdc7a Cep57 Gpatch2 Socs4 Acot9 Cdh17 Tln2
Unc50 Spdya Mrpl41 Arap1 Nell1 Invs Lrrk1 Mark2 Psrc1 Tmem8b Ing2 Cbx4 Zbtb43 Rpgrip1l Uspl1 Mphosph8 Mutyh Eme1 Tmem107 Bbs1 Pank1 Spata4 Spin4 Il12b Htra2
Sec23ip Dtx2 Asap2 Tcf19 Wdr70 Dapk3 C1ORF194 Il10ra Necab3 Pfkfb1 Rgp1 Cndp2 Il1r1 Ablim3 Rfx7 Commd9 T Myo7a UGT1A4 Snx7 Stat4 Otop3 Larp4b Sv2b Sftpd
Mrrf Snf8 Acox2 Lrg1 Ace2 Fbln5 Psmf1 Cpd Dhx37 Tnks2 Fhip2a Gp9 Ulk4 Pofut1 Cxcr6 Sgo1 Lepr Tspan12 C7ORF55 Sat2 Rraga Dna2 Gse1 Luzp2 Bfsp2
